Set: regulation of cell communication (GO:0010646)
Species: Drosophila melanogaster
Database: FlyEnrichr library GO Biological Process 2018
Set type: genes annotated to a Gene Ontology biological process

Genes (37):
Atg1 BTBD9 cdm CG10339 CG11155 CG11170 CG17625 CG34377 CG4972 clumsy cmpy cpx Ekar ex Gli GluRIIA GluRIIB GluRIIC GluRIID GluRIIE Ir21a Ir93a Mer mr Nlg1
Nlg2 Nlg3 Nlg4 p120ctn Pka-C1 pum rl Rpt6 Rpt6R SKIP Slob Spec2
